Organism: Homo sapiens
Source: ChEA3 tissue library, endocrine glands
Content: genes co-expressed with the factor in samples of this tissue

Co-expressed genes (300):
RLF ZNF207 GEM SNAPC1 CREBRF SIRT1 CCNT1 SRP72P2 ZNF670 MAFG MARK2P8 DLX2 RRAGC AC006355.3 AC004945.1 TEX10 RP11-393I2.2 ATG14 MXD1 CBX5P1 SLC7A5P1 RP11-737O24.3 RP11-392O18.2 PPP1R15A MYSM1
LCORL RBM15 CTD-2540L5.9 ZNF654 TCF24 HEXB PUM1 NEMP1 RNF114 RP11-18B3.2 TNFSF9 ZNF35 ELK1 SRFBP1 ELL ARL5B CDK5R1 SLC3A2 GAD2 RASAL2 MAP3K19 HMGB1P14 MTND5P26 ADAM20 NEU1
KYAT1 ZNF322P1 TRPM7 RP11-397P13.6 EPG5 ZFYVE26 ZNF878 RP11-575G13.2 YOD1 UAP1L1 LY96 GAS2L3 RELT HRH1 OR7E100P ETF1 RP11-767N6.2 ZSCAN20 CRY1 RBM27 OVGP1 M6PR GNPDA1 SNX8 SMCR8
ZNF280A RP11-536L3.4 CELF1 KPNA4 MIMS1 RPL12P24 CBL RP11-529H22.1 MCTP1 UBR4 NUP58 RPL7AP65 SQSTM1 ZBTB40 ADAM21 TET3 TMED7-TICAM2 VPS18 CBARP LATS2 LRRC8E PRNP ATP13A3 ADCY10 TATDN1P1
LRTM3 STX3 USP36 AMDHD2 NUFIP2 AC007919.18 B3GNT5 PLD6 GPATCH3 DDX6 ZNF317 POU5F1P4 ZSWIM6 TMEM38B ZBED6 TSC1 MEX3C NPM1P26 AP5Z1 CCNT2 TMBIM6 SACK1G RP11-456P18.2 NFIL3 FNIP1
SPATA25 CHD1 RNF103-CHMP3 ZNF281 CTBP2P8 TMPRSS15 WDR49 POLR3D ZBTB43 THAP1 FOXN2 ALKBH1 FKBP15 RP11-635N19.2 AC010240.2 ZBTB34 CTD-2410N18.5 SLC7A5P2 PLEKHF2 CTSA PI4K2A RPL21P121 TAF4B RP11-45M22.4 MTND4P32
NOC3L UTP20 ATP6V0D1 RBM12 LRRC37A15P UBXN7 ARL8B RP11-201O14.1 FAM53C MTCYBP32 SNAI1 SH2D5 RP11-544O24.2 GLA OSTM1 PEA15 ZNF292 AOC2 AC007279.2 ZFYVE1 CEP295NL FBXO28 DOHH SEC61A2 GJA9
ZNF695 IQCJ-SCHIP1 WDR26 CTNS CLTC OSBPL8 MED1 RP11-156P1.2 TFAP2E RB1CC1 OCLM BLZF1 QSOX2 ZNF473 SAMD8 FERP1 ATG12 MFAP3 ILRUN COX6A1P2 TXLNG LSMEM1 CWC22 PPM1D MAPK6
ATP6V1B2 EIF5A2 PAQR3 FLCN SBNO1 GCNT7 TAF9 ALOXE3 ZBTB6 TEAD1 AC006486.9 CHRM4 RP11-18B3.3 DVL2 TSC22D2 POU2F1 ZBTB11 RP6-99M1.1 DNA2 PPP2R2A RBM48P1 ZC3H11A AGFG1 FUBP1 PPP1R15B
TRMT61A PRDX3P3 DIP2B LAMP2 ATP6V0E1 DIAPH3 MTATP6P19 IQCJ MAGEA2 CKS1BP3 GPR176 SCML1 KLHL26 TAF5 CHD2 ZNF300 PLAGL2 LIN54 FREY1 CLCF1 GNL2 RP11-235P11.1 EAF1 SLC23A1 RNF185
MAGEA3 PPT1 MIPEPP1 CD164 NUP153 NFKBIB TMPRSS11F MTND4P15 AL590235.1 PPRC1 SWT1 FOXD1 KLHL24 RAB8B KRT18P7 MPP3 KHDC4 RBM19 OTUD3 CD300LB HMGB1P7 KLHL11 PNRC2P1 VPS26C RP11-14I17.1
RP11-123N4.4 SPMIP2 AMOTL2 MEX3B GPR79P KLHL15 TUFT1 AP004290.1 ERF GBA1 RPSAP52 FASTKD5 ADAM11 CLDND1 DMRTA1 ZSWIM4 SLC35A2 ZNF441 SCYL2 RP5-1049G16.4 C4orf46 HNRNPK EIF5 ATG3 SP4

Transcription factor: ADNP2 (ADNP homeobox 2)
